GO term: negative regulation of vitamin D receptor signaling pathway
Species: Xenopus tropicalis
Database: Gene Ontology annotations
Description: Any process that stops, prevents, or reduces the frequency, rate or extent of the vitamin D receptor signaling pathway activity.
Identifier: GO:0070563
Synonyms: down regulation of vitamin D receptor signaling pathway; down-regulation of vitamin D receptor signaling pathway; downregulation of vitamin D receptor signaling pathway; negative regulation of VDR signaling pathway; negative regulation of VDR signalling pathway; negative regulation vitamin D receptor signalling pathway
Parent terms: is a regulation of vitamin D receptor signaling pathway; is a negative regulation of intracellular signal transduction
Regulates: negatively regulates vitamin D receptor signaling pathway
Aspect: biological process
Evidence codes: IBA biological aspect of ancestor

Genes annotated directly (1):
- kank2 (KN motif and ankyrin repeat domains 2): involved in, IBA
